microRNA set: mir-3547
Organism: Mus musculus
Source: miEAA, miRBase Family precursor

microRNAs (1):
- mmu-mir-3547
